microRNA set: Lenalidomide
Species: Homo sapiens
Database: miEAA, SM2miR mature

microRNAs (14):
hsa-miR-15a-3p, hsa-miR-193a-3p, hsa-miR-196b-5p, hsa-miR-210-3p, hsa-miR-27b-5p, hsa-miR-300, hsa-miR-34a-3p, hsa-miR-34a-5p, hsa-miR-378a-5p, hsa-miR-449a, hsa-miR-451a, hsa-miR-589-3p, hsa-miR-874-3p, hsa-miR-98-5p
